Gq/11-coupled serotonin receptor activity
Mus musculus, Gene Ontology annotations

Combining with serotonin and transmitting the signal across the membrane by activation of the Gq/11 subunit of an associated cytoplasmic heterotrimeric G protein complex. The Gq/11 subunit subsequently activates phospholipase C and results in an increase in inositol triphosphate (IP3) levels.

Identifier: GO:0001587
Synonyms: serotonin receptor activity, coupled via Gq/11
Parent terms: is a G protein-coupled serotonin receptor activity
Aspect: molecular function
Evidence codes: IEA electronic annotation; ISO sequence orthology; ISS sequence or structural similarity

Genes annotated directly (3):
- Htr2a (5-hydroxytryptamine (serotonin) receptor 2A): enables, IEA; ISO
- Htr2b (5-hydroxytryptamine (serotonin) receptor 2B): enables, IEA; ISO
- Htr2c (5-hydroxytryptamine (serotonin) receptor 2C): enables, ISS; IEA; ISO
